Organism: Homo sapiens
Source: Human Phenotype Ontology gene annotations

Genes with this phenotype in their diseases (5):
- IL6ST (interleukin 6 cytokine family signal transducer): hyper-IgE recurrent infection syndrome 4A, autosomal dominant (OMIM:619752, 1/12)
- ITGB2 (integrin subunit beta 2): leukocyte adhesion deficiency 1 (OMIM:116920, 6/6)
- MYD88 (MYD88 innate immune signal transduction adaptor): pyogenic bacterial infections due to MyD88 deficiency (OMIM:612260, 1/1)
- RAC2 (Rac family small GTPase 2): neutrophil immunodeficiency syndrome (OMIM:608203, 1/1)
- SMARCD2 (SWI/SNF related BAF chromatin remodeling complex subunit D2): specific granule deficiency 2 (OMIM:617475, 4/4)

Phenotype: Delayed umbilical cord separation
Separation of the umbilical cord occurs at an abnormally late timepoint.
Identifier: HP:0032434
Synonyms: Delayed separation of umbilical cord
Parent terms: is a Abnormality of the umbilical cord
